regulation of corticotropin-releasing hormone secretion (GO:0043397)
Homo sapiens, miEAA, GO Annotations indirect mature

microRNAs (1):
- hsa-miR-22-3p
